# Displacement of DNA glycosylase by APEX1

Organism: Homo sapiens
Source: Harmonizome dataset Reactome Pathways 2024
Set type: pathway
Association: protein-pathway associations from curated pathways
Measurement: association by literature curation

Genes (9):
APEX1, MBD4, MPG, MUTYH, NTHL1, OGG1, SMUG1, TDG, UNG

Link: https://reactome.org/PathwayBrowser/#/R-HSA-110357
